microRNA set: circSEMA4B
Species: Homo sapiens
Database: miEAA, NPInter mature

microRNAs (1):
hsa-miR-431-5p
